microRNA set: GO0032747 positive regulation of interleukin 23 production
Species: Mus musculus
Database: miEAA, miRWalk GO mature

microRNAs (1):
mmu-miR-146a-5p
